# 15885146

Organism: Sus scrofa
Source: miEAA, miRBase Pubmed precursor

microRNAs (54):
ssc-let-7c, ssc-let-7f-1, ssc-let-7i, ssc-mir-103-1, ssc-mir-105-1, ssc-mir-105-2, ssc-mir-106a, ssc-mir-107, ssc-mir-122, ssc-mir-124a-2, ssc-mir-125b-2, ssc-mir-128-1, ssc-mir-135-1, ssc-mir-135-2, ssc-mir-136, ssc-mir-139, ssc-mir-140, ssc-mir-145, ssc-mir-148a, ssc-mir-153, ssc-mir-15b, ssc-mir-181b-2, ssc-mir-181c, ssc-mir-183, ssc-mir-184,
ssc-mir-186, ssc-mir-18a, ssc-mir-196a-2, ssc-mir-19a, ssc-mir-204, ssc-mir-205, ssc-mir-20a, ssc-mir-21, ssc-mir-214, ssc-mir-216-1, ssc-mir-217-1, ssc-mir-224, ssc-mir-23a, ssc-mir-24-1, ssc-mir-26a, ssc-mir-27a, ssc-mir-28, ssc-mir-29b-1, ssc-mir-29c, ssc-mir-301, ssc-mir-30c-2, ssc-mir-32, ssc-mir-323, ssc-mir-325, ssc-mir-326,
ssc-mir-7-2, ssc-mir-9-1, ssc-mir-9-2, ssc-mir-95
